Organism: Bos taurus
Source: Gene Ontology annotations
Aspect: biological process
Evidence codes: IEA electronic annotation

Genes annotated directly (1):
- PTK2B (protein tyrosine kinase 2 beta): involved in, IEA

GO term: positive regulation of B cell chemotaxis
Any process that activates or increases the frequency, rate or extent of B cell chemotaxis.
Identifier: GO:2000538
Parent terms: is a positive regulation of lymphocyte chemotaxis; is a regulation of B cell chemotaxis
Regulates: positively regulates B cell chemotaxis
